Organism: Homo sapiens
Source: Enrichr library Rummagene signatures
Set type: gene sets mined from supplementary tables of open-access papers
Resource: https://rummagene.com/

Labelled up (119):
- RPS6KA5 (ribosomal protein S6 kinase A5)
- SLIRP (SRA stem-loop interacting RNA binding protein)
- MAPK12 (mitogen-activated protein kinase 12)
- SLC2A3 (solute carrier family 2 member 3)
- PFN1 (profilin 1)
- EIF5AL1 (eukaryotic translation initiation factor 5A like 1)
- RPS21 (ribosomal protein S21)
- ZNF385A (zinc finger protein 385A)
- SERPINE2 (serpin family E member 2)
- FOXP2 (forkhead box P2)
- PHF1 (PHD finger protein 1)
- SLIT3 (slit guidance ligand 3)
- TNFSF13 (TNF superfamily member 13)
- EGF (epidermal growth factor)
- PIN1 (peptidylprolyl cis/trans isomerase, NIMA-interacting 1)
- JAM3 (junctional adhesion molecule 3)
- SLC7A7 (solute carrier family 7 member 7)
- RPL26L1 (ribosomal protein L26 like 1)
- NME2P1 (NME2 pseudogene 1)
- TMEM130 (transmembrane protein 130)
- RHOD (ras homolog family member D)
- NCK2 (NCK adaptor protein 2)
- TIMM13 (translocase of inner mitochondrial membrane 13)
- SGK3 (serum/glucocorticoid regulated kinase family member 3)
- TSPYL2 (TSPY like 2)
- HSPA9 (heat shock protein family A (Hsp70) member 9)
- PRKG1 (protein kinase cGMP-dependent 1)
- TCEAL1 (transcription elongation factor A like 1)
- POLR2E (RNA polymerase II, I and III subunit E)
- SERINC1 (serine incorporator 1)
- LTBP1 (latent transforming growth factor beta binding protein 1)
- PEX14 (peroxisomal biogenesis factor 14)
- HK2 (hexokinase 2)
- PSMC2 (proteasome 26S subunit, ATPase 2)
- EZH2 (enhancer of zeste 2 polycomb repressive complex 2 subunit)
- NME2 (NME/NM23 nucleoside diphosphate kinase 2)
- INS (insulin)
- LDB2 (LIM domain binding 2)
- RORB (RAR related orphan receptor B)
- TCF7 (transcription factor 7)
- FZD8 (frizzled class receptor 8)
- TBL1Y (transducin beta like 1 Y-linked)
- PSMB5 (proteasome 20S subunit beta 5)
- COL1A1 (collagen type I alpha 1 chain)
- HGF (hepatocyte growth factor)
- HYAL2 (hyaluronidase 2)
- NME1-NME2 (NME1-NME2 readthrough)
- DUSP26 (dual specificity phosphatase 26)
- RGMA (repulsive guidance molecule BMP co-receptor a)
- TRAPPC5 (trafficking protein particle complex subunit 5)
- PPP1CA (protein phosphatase 1 catalytic subunit alpha)
- RPL11 (ribosomal protein L11)
- KIF1C (kinesin family member 1C)
- PHB2 (prohibitin 2)
- SNAI2 (snail family transcriptional repressor 2)
- POLR2I (RNA polymerase II subunit I)
- F2R (coagulation factor II thrombin receptor)
- DLL4 (delta like canonical Notch ligand 4)
- GDF15 (growth differentiation factor 15)
- PAPPA (pappalysin 1)
- ELOB (elongin B)
- HNF4G (hepatocyte nuclear factor 4 gamma)
- DDX1 (DEAD-box helicase 1)
- RAB26 (RAB26, member RAS oncogene family)
- PHGDH (phosphoglycerate dehydrogenase)
- USP2 (ubiquitin specific peptidase 2)
- C8orf44-SGK3 (C8orf44-SGK3 readthrough)
- DDX54 (DEAD-box helicase 54)
- MAPRE3 (microtubule associated protein RP/EB family member 3)
- RPL4 (ribosomal protein L4)
- TRIM6 (tripartite motif containing 6)
- SLC2A14 (solute carrier family 2 member 14)
- TSHZ1 (teashirt zinc finger homeobox 1)
- RPL31 (ribosomal protein L31)
- TRIM7 (tripartite motif containing 7)
- RPL26 (ribosomal protein L26)
- TAF9 (TATA-box binding protein associated factor 9)
- SSBP3 (single stranded DNA binding protein 3)
- CIB1 (calcium and integrin binding 1)
- KCNMA1 (potassium calcium-activated channel subfamily M alpha 1)
- ZNF414 (zinc finger protein 414)
- SUSD4 (sushi domain containing 4)
- CTSH (cathepsin H)
- EYA2 (EYA transcriptional coactivator and phosphatase 2)
- EIF5A (eukaryotic translation initiation factor 5A)
- YBX1 (Y-box binding protein 1)
- NPAS3 (neuronal PAS domain protein 3)
- EAPP (E2F associated phosphoprotein)
- MRPL14 (mitochondrial ribosomal protein L14)
- TBL1X (transducin beta like 1 X-linked)
- TMSB4X (thymosin beta 4 X-linked)
- SYT11 (synaptotagmin 11)
- MYT1 (myelin transcription factor 1)
- LARP1 (La ribonucleoprotein 1, translational regulator)
- CELF3 (CUGBP Elav-like family member 3)
- CREB3L1 (cAMP responsive element binding protein 3 like 1)
- VEGFB (vascular endothelial growth factor B)
- RHCG (Rh family C glycoprotein)
- PSMD4 (proteasome 26S subunit ubiquitin receptor, non-ATPase 4)
- NDUFB11 (NADH:ubiquinone oxidoreductase subunit B11)
- RUNX1T1 (RUNX1 partner transcriptional co-repressor 1)
- NKX2-2 (NK2 homeobox 2)
- PSME1 (proteasome activator subunit 1)
- CREB3 (cAMP responsive element binding protein 3)
- ZFP36L2 (ZFP36 like 2 zinc finger CCCH-type)
- FBLN7 (fibulin 7)
- RPS14 (ribosomal protein S14)
- CCNQ (cyclin Q)
- PRDM1 (PR/SET domain 1)
- GEM (GTP binding protein overexpressed in skeletal muscle)
- HAX1 (HCLS1 associated protein X-1)
- NANOS1 (nanos C2HC-type zinc finger 1)
- HEY1 (hes related family bHLH transcription factor with YRPW motif 1)
- NR0B1 (nuclear receptor subfamily 0 group B member 1)
- CPLX1 (complexin 1)
- NUP93 (nucleoporin 93)
- HSF4 (heat shock transcription factor 4)
- VARS1 (valyl-tRNA synthetase 1)
- SNTB1 (syntrophin beta 1)

Gene set: PMC6547541-13059 2019 1713 MOESM2 ESM.xlsx-Betw UP-Unnamed 18
Study: PMC6547541
